Elevated expression in lymphoid tissue (tissue) (part 1 of 3)
Homo sapiens, Human Protein Atlas

Genes (1484):
- ABCA7: (tissue enhanced, 41.5 nTPM)
- ABI3: (tissue enhanced, 74.8 nTPM)
- AC141272.1: (group enriched, 119.9 nTPM)
- AC233755.2: (tissue enhanced, 209.1 nTPM)
- ACAP1: (tissue enhanced, 93.2 nTPM)
- ACKR5: (tissue enhanced, 16.2 nTPM)
- ACOD1: (tissue enhanced, 1.3 nTPM)
- ACSM6 (acyl-CoA synthetase medium chain family member 6): (tissue enhanced, 2.9 nTPM)
- ADA: (group enriched, 228.3 nTPM)
- ADA2 (adenosine deaminase 2): (tissue enhanced, 106.4 nTPM)
- ADAM8: (tissue enhanced, 46.8 nTPM)
- ADAMTS17: (tissue enhanced, 9.9 nTPM)
- ADCY7 (adenylate cyclase 7): (tissue enhanced, 27.9 nTPM)
- ADCYAP1: (tissue enhanced, 10.3 nTPM)
- ADGRE1: (tissue enhanced, 13.9 nTPM)
- ADGRE2: (tissue enhanced, 18.3 nTPM)
- ADGRE3: (tissue enhanced, 5.7 nTPM)
- ADGRG3: (group enriched, 34.8 nTPM)
- ADGRG5: (group enriched, 9.9 nTPM)
- ADORA2A: (tissue enhanced, 50.4 nTPM)
- ADRA1B (adrenoceptor alpha 1B): (tissue enhanced, 10.6 nTPM)
- AFAP1L2: (tissue enhanced, 60.8 nTPM)
- AICDA: (tissue enriched, 10.5 nTPM)
- AIF1: (tissue enhanced, 358.4 nTPM)
- AIF1L: (tissue enhanced, 194.9 nTPM)
- AIM2: (tissue enhanced, 48.0 nTPM)
- AIRE: (group enriched, 1.2 nTPM)
- AKNA: (tissue enhanced, 105.7 nTPM)
- ALOX5 (arachidonate 5-lipoxygenase): (tissue enhanced, 90.4 nTPM)
- ALOX5AP: (group enriched, 141.7 nTPM)
- AMTN: (tissue enhanced, 26.5 nTPM)
- ANKRD44: (tissue enhanced, 34.2 nTPM)
- ANKRD55: (tissue enhanced, 3.4 nTPM)
- ANXA2R: (tissue enhanced, 24.4 nTPM)
- AOAH: (tissue enhanced, 61.2 nTPM)
- APBB1IP: (tissue enhanced, 135.3 nTPM)
- APLNR: (tissue enhanced, 101.5 nTPM)
- APOBEC3A: (tissue enhanced, 47.9 nTPM)
- APOBEC3D: (tissue enhanced, 14.3 nTPM)
- APOBEC3G: (tissue enhanced, 43.0 nTPM)
- APOBR: (group enriched, 35.2 nTPM)
- APOLTP: (tissue enhanced, 17.7 nTPM)
- ARHGAP11A: (tissue enhanced, 24.2 nTPM)
- ARHGAP11B: (tissue enhanced, 4.8 nTPM)
- ARHGAP15 (Rho GTPase activating protein 15): (group enriched, 70.0 nTPM)
- ARHGAP19: (tissue enhanced, 19.9 nTPM)
- ARHGAP25: (tissue enhanced, 70.6 nTPM)
- ARHGAP30: (tissue enhanced, 72.7 nTPM)
- ARHGAP4: (tissue enhanced, 114.4 nTPM)
- ARHGAP45: (group enriched, 100.9 nTPM)
- ARHGAP9: (tissue enhanced, 96.5 nTPM)
- ARHGDIB: (group enriched, 1001.9 nTPM)
- ARHGEF1: (tissue enhanced, 165.2 nTPM)
- ARL11: (tissue enhanced, 6.4 nTPM)
- ARL4C: (tissue enhanced, 68.9 nTPM)
- ARL5C: (tissue enriched, 3.2 nTPM)
- ARPC1B: (tissue enhanced, 288.1 nTPM)
- ARRB2 (arrestin beta 2): (tissue enhanced, 157.8 nTPM)
- ART4: (tissue enhanced, 17.9 nTPM)
- ASF1B: (tissue enhanced, 21.6 nTPM)
- ASPM: (group enriched, 15.8 nTPM)
- ATAD2: (tissue enhanced, 26.3 nTPM)
- ATG16L2 (autophagy related 16 like 2): (tissue enhanced, 128.5 nTPM)
- ATP12A: (group enriched, 13.9 nTPM)
- AURKA (aurora kinase A): (tissue enhanced, 20.6 nTPM)
- AURKB: (tissue enhanced, 55.9 nTPM)
- BACH2: (group enriched, 16.3 nTPM)
- BANK1: (tissue enriched, 90.3 nTPM)
- BATF: (tissue enhanced, 28.7 nTPM)
- BCAS4: (tissue enhanced, 39.1 nTPM)
- BCL11A: (tissue enhanced, 38.2 nTPM)
- BCL11B: (group enriched, 34.1 nTPM)
- BIN2: (tissue enhanced, 48.5 nTPM)
- BIRC3: (tissue enhanced, 132.2 nTPM)
- BIRC5: (tissue enhanced, 38.1 nTPM)
- BLK: (group enriched, 49.9 nTPM)
- BLM: (tissue enhanced, 7.4 nTPM)
- BLNK: (tissue enhanced, 52.9 nTPM)
- BMAL2: (tissue enhanced, 20.5 nTPM)
- BMF: (tissue enhanced, 70.7 nTPM)
- BRCA2: (tissue enhanced, 4.2 nTPM)
- BRIP1: (tissue enhanced, 3.4 nTPM)
- BTK: (tissue enhanced, 62.7 nTPM)
- BTLA: (tissue enriched, 26.8 nTPM)
- BTN3A2: (tissue enhanced, 83.3 nTPM)
- BUB1: (group enriched, 25.6 nTPM)
- BUB1B: (tissue enhanced, 33.2 nTPM)
- C11orf16: (tissue enhanced, 5.8 nTPM)
- C11orf21: (group enriched, 15.0 nTPM)
- C16orf54: (group enriched, 19.7 nTPM)
- C1orf162: (tissue enhanced, 151.3 nTPM)
- C1QA: (tissue enhanced, 1056.2 nTPM)
- C1QB: (tissue enhanced, 1405.0 nTPM)
- C1QC: (tissue enhanced, 893.4 nTPM)
- C3AR1: (tissue enhanced, 37.8 nTPM)
- C5AR1: (tissue enhanced, 80.0 nTPM)
- C5AR2: (tissue enhanced, 13.2 nTPM)
- C6orf15: (group enriched, 3.2 nTPM)
- CALHM6: (tissue enhanced, 130.4 nTPM)
- CALN1 (calneuron 1): (tissue enhanced, 23.0 nTPM)
- CAMK4: (group enriched, 51.6 nTPM)
- CARD11: (tissue enhanced, 37.8 nTPM)
- CARD9: (tissue enhanced, 8.1 nTPM)
- CARMIL2: (tissue enhanced, 22.3 nTPM)
- CASP1: (tissue enhanced, 87.0 nTPM)
- CASP5: (group enriched, 13.8 nTPM)
- CASS4: (tissue enhanced, 9.1 nTPM)
- CBFA2T3: (tissue enhanced, 27.4 nTPM)
- CBX2 (chromobox 2): (tissue enhanced, 6.8 nTPM)
- CCDC18: (tissue enhanced, 5.3 nTPM)
- CCDC39: (tissue enhanced, 20.2 nTPM)
- CCDC88B: (tissue enhanced, 84.4 nTPM)
- CCDC88C: (tissue enhanced, 37.7 nTPM)
- CCL1: (group enriched, 1.1 nTPM)
- CCL11: (tissue enhanced, 29.6 nTPM)
- CCL14: (tissue enhanced, 696.1 nTPM)
- CCL17: (tissue enriched, 19.6 nTPM)
- CCL19: (tissue enhanced, 591.4 nTPM)
- CCL20: (group enriched, 155.0 nTPM)
- CCL21: (tissue enriched, 2551.0 nTPM)
- CCL22: (tissue enhanced, 13.8 nTPM)
- CCL24: (group enriched, 76.9 nTPM)
- CCL25: (group enriched, 718.3 nTPM)
- CCL3: (tissue enhanced, 48.7 nTPM)
- CCL4L2: (tissue enhanced, 19.3 nTPM)
- CCL5 (C-C motif chemokine ligand 5): (tissue enhanced, 126.6 nTPM)
- CCM2L: (tissue enriched, 98.9 nTPM)
- CCNA2: (tissue enhanced, 43.6 nTPM)
- CCNB1: (tissue enhanced, 70.9 nTPM)
- CCNB2: (group enriched, 68.1 nTPM)
- CCND3: (tissue enhanced, 239.0 nTPM)
- CCNF: (tissue enhanced, 14.1 nTPM)
- CCR1: (tissue enhanced, 40.1 nTPM)
- CCR2: (tissue enhanced, 23.1 nTPM)
- CCR3: (tissue enhanced, 1.5 nTPM)
- CCR4: (tissue enhanced, 12.1 nTPM)
- CCR5: (tissue enhanced, 14.5 nTPM)
- CCR6: (tissue enriched, 31.7 nTPM)
- CCR7: (tissue enhanced, 78.7 nTPM)
- CCR8: (tissue enriched, 7.2 nTPM)
- CCR9: (tissue enriched, 120.8 nTPM)
- CD160: (group enriched, 12.7 nTPM)
- CD163: (tissue enhanced, 224.8 nTPM)
- CD163L1: (tissue enhanced, 30.0 nTPM)
- CD180: (tissue enhanced, 21.8 nTPM)
- CD19: (group enriched, 70.8 nTPM)
- CD1A: (tissue enriched, 296.0 nTPM)
- CD1B: (tissue enriched, 492.2 nTPM)
- CD1C: (tissue enriched, 121.2 nTPM)
- CD1D (CD1d molecule): (tissue enhanced, 13.2 nTPM)
- CD1E: (tissue enriched, 895.4 nTPM)
- CD2: (tissue enriched, 232.5 nTPM)
- CD200R1: (tissue enhanced, 7.5 nTPM)
- CD22: (tissue enhanced, 215.0 nTPM)
- CD226: (group enriched, 19.0 nTPM)
- CD244: (tissue enhanced, 15.9 nTPM)
- CD247: (group enriched, 150.1 nTPM)
- CD27: (group enriched, 138.4 nTPM)
- CD28: (group enriched, 28.7 nTPM)
- CD300A: (tissue enriched, 94.5 nTPM)
- CD300C: (tissue enhanced, 6.9 nTPM)
- CD300E (CD300e molecule): (tissue enhanced, 35.3 nTPM)
- CD300H (CD300H molecule (gene/pseudogene)): (tissue enhanced, 7.3 nTPM)
- CD300LB: (tissue enhanced, 7.7 nTPM)
- CD300LF: (group enriched, 28.5 nTPM)
- CD33: (tissue enhanced, 22.6 nTPM)
- CD37: (tissue enhanced, 233.1 nTPM)
- CD38: (tissue enhanced, 58.9 nTPM)
- CD3D: (tissue enriched, 809.4 nTPM)
- CD3E: (tissue enriched, 596.2 nTPM)
- CD3G (CD3 gamma subunit of T-cell receptor complex): (tissue enriched, 88.1 nTPM)
- CD4: (tissue enhanced, 204.2 nTPM)
- CD40: (tissue enhanced, 52.9 nTPM)
- CD40LG: (tissue enhanced, 14.1 nTPM)
- CD48 (CD48 molecule): (group enriched, 265.6 nTPM)
- CD5: (tissue enhanced, 43.3 nTPM)
- CD53: (tissue enhanced, 419.9 nTPM)
- CD5L: (tissue enriched, 540.1 nTPM)
- CD6 (CD6 molecule): (tissue enhanced, 40.4 nTPM)
- CD68: (tissue enhanced, 349.0 nTPM)
- CD69 (CD69 molecule): (group enriched, 88.3 nTPM)
- CD7: (tissue enhanced, 51.1 nTPM)
- CD70: (tissue enhanced, 3.2 nTPM)
- CD72: (tissue enriched, 60.4 nTPM)
- CD74: (tissue enhanced, 4925.3 nTPM)
- CD79A: (group enriched, 510.4 nTPM)
- CD79B: (tissue enriched, 247.5 nTPM)
- CD80: (tissue enhanced, 6.4 nTPM)
- CD84 (CD84 molecule): (tissue enhanced, 22.6 nTPM)
- CD86: (tissue enhanced, 32.5 nTPM)
- CD8A: (tissue enriched, 216.0 nTPM)
- CD8B (CD8 subunit beta): (tissue enriched, 427.3 nTPM)
- CD8B2: (tissue enhanced, 6.9 nTPM)
- CD96: (tissue enhanced, 57.5 nTPM)
- CDC20: (tissue enhanced, 49.0 nTPM)
- CDC25A: (tissue enhanced, 8.2 nTPM)
- CDC25C (cell division cycle 25C): (tissue enhanced, 8.3 nTPM)
- CDC45: (group enriched, 19.0 nTPM)
- CDC6: (tissue enhanced, 16.0 nTPM)
- CDCA2: (group enriched, 10.6 nTPM)
- CDCA3 (cell division cycle associated 3): (tissue enhanced, 28.4 nTPM)
- CDCA5: (group enriched, 25.7 nTPM)
- CDCA7: (tissue enhanced, 41.6 nTPM)
- CDCA8: (tissue enhanced, 36.1 nTPM)
- CDH4: (group enriched, 3.4 nTPM)
- CDK1 (cyclin dependent kinase 1): (tissue enhanced, 68.9 nTPM)
- CDK6: (tissue enhanced, 38.3 nTPM)
- CDKN2C (cyclin dependent kinase inhibitor 2C): (tissue enhanced, 89.5 nTPM)
- CDKN2D (cyclin dependent kinase inhibitor 2D): (group enriched, 72.6 nTPM)
- CEACAM21: (tissue enhanced, 9.9 nTPM)
- CEACAM4: (tissue enriched, 33.1 nTPM)
- CENPA: (tissue enhanced, 12.4 nTPM)
- CENPE: (tissue enhanced, 8.6 nTPM)
- CENPF: (group enriched, 23.7 nTPM)
- CENPI: (tissue enhanced, 4.9 nTPM)
- CENPK (centromere protein K): (tissue enhanced, 20.7 nTPM)
- CENPM (centromere protein M): (tissue enhanced, 23.4 nTPM)
- CEP128: (tissue enhanced, 23.1 nTPM)
- CEP55: (tissue enhanced, 25.5 nTPM)
- CETP: (group enriched, 56.2 nTPM)
- CFP: (group enriched, 50.0 nTPM)
- CH25H: (tissue enhanced, 33.0 nTPM)
- CHEK1: (tissue enhanced, 19.5 nTPM)
- CHI3L2: (tissue enhanced, 186.8 nTPM)
- CHIT1: (tissue enhanced, 20.4 nTPM)
- CHMP7: (tissue enhanced, 30.5 nTPM)
- CHODL: (tissue enhanced, 13.3 nTPM)
- CHRDL2: (tissue enhanced, 109.3 nTPM)
- CHRM4: (tissue enhanced, 14.4 nTPM)
- CHRNA3 (cholinergic receptor nicotinic alpha 3 subunit): (group enriched, 61.2 nTPM)
- CHRNB4: (tissue enhanced, 2.7 nTPM)
- CIB2: (tissue enhanced, 44.7 nTPM)
- CIITA: (tissue enhanced, 50.4 nTPM)
- CIT: (tissue enhanced, 6.3 nTPM)
- CKAP2L: (tissue enhanced, 11.2 nTPM)
- CLEC10A: (tissue enhanced, 27.7 nTPM)
- CLEC12A: (tissue enhanced, 21.4 nTPM)
- CLEC17A: (group enriched, 17.1 nTPM)
- CLEC1A: (tissue enhanced, 46.8 nTPM)
- CLEC20A: (tissue enhanced, 1.1 nTPM)
- CLEC2D: (tissue enhanced, 50.4 nTPM)
- CLEC4A: (tissue enhanced, 25.3 nTPM)
- CLEC4C: (tissue enhanced, 5.1 nTPM)
- CLEC4E: (tissue enhanced, 51.1 nTPM)
- CLEC4G: (tissue enhanced, 14.5 nTPM)
- CLEC4M: (group enriched, 15.4 nTPM)
- CLEC6A: (tissue enhanced, 1.1 nTPM)
- CLEC7A (C-type lectin domain containing 7A): (group enriched, 41.9 nTPM)
- CLEC9A: (tissue enhanced, 7.0 nTPM)
- CLNK: (tissue enhanced, 2.5 nTPM)
- CLSPN: (tissue enhanced, 7.3 nTPM)
- CMKLR1: (tissue enhanced, 32.3 nTPM)
- CNR2: (tissue enhanced, 8.4 nTPM)
- CNTRL: (tissue enhanced, 20.3 nTPM)
- COL19A1: (tissue enhanced, 3.0 nTPM)
- CORO1A: (group enriched, 544.1 nTPM)
- COTL1: (tissue enhanced, 349.9 nTPM)
- CPLX3: (group enriched, 117.6 nTPM)
- CPVL: (tissue enhanced, 206.3 nTPM)
- CR1 (complement C3b/C4b receptor 1 (Knops blood group)): (tissue enhanced, 25.7 nTPM)
- CR2: (tissue enriched, 163.6 nTPM)
- CRIPTO: (tissue enhanced, 19.7 nTPM)
- CRLF2: (tissue enhanced, 1.4 nTPM)
- CRLF3: (tissue enhanced, 33.2 nTPM)
- CROCC2: (group enriched, 2.1 nTPM)
- CSAG2 (CSAG family member 2): (tissue enhanced, 1.0 nTPM)
- CSAG3: (tissue enhanced, 2.1 nTPM)
- CSF1R: (tissue enhanced, 106.8 nTPM)
- CSF2RB: (tissue enhanced, 61.8 nTPM)
- CSF3R: (tissue enhanced, 375.3 nTPM)
- CSK: (tissue enhanced, 158.2 nTPM)
- CTLA4: (tissue enriched, 35.1 nTPM)
- CTSS: (tissue enhanced, 127.8 nTPM)
- CTSV: (tissue enriched, 599.5 nTPM)
- CTSW: (tissue enhanced, 40.0 nTPM)
- CXCL1 (C-X-C motif chemokine ligand 1): (tissue enhanced, 167.5 nTPM)
- CXCL10: (tissue enhanced, 90.0 nTPM)
- CXCL11: (tissue enhanced, 11.1 nTPM)
- CXCL13: (tissue enriched, 505.6 nTPM)
- CXCL5: (group enriched, 33.9 nTPM)
- CXCL6: (group enriched, 95.0 nTPM)
- CXCL9: (tissue enriched, 290.0 nTPM)
- CXCR1: (tissue enhanced, 38.8 nTPM)
- CXCR2: (tissue enhanced, 40.8 nTPM)
- CXCR3: (tissue enhanced, 15.3 nTPM)
- CXCR4: (tissue enhanced, 523.2 nTPM)
- CXCR5: (tissue enhanced, 29.3 nTPM)
- CXCR6: (tissue enhanced, 16.0 nTPM)
- CYBA: (tissue enhanced, 781.6 nTPM)
- CYBB (cytochrome b-245 beta chain): (tissue enhanced, 141.4 nTPM)
- CYP24A1: (group enriched, 9.9 nTPM)
- CYP2U1: (tissue enriched, 79.0 nTPM)
- CYSLTR1: (tissue enhanced, 10.9 nTPM)
- CYTH4: (tissue enhanced, 63.5 nTPM)
- CYTIP: (tissue enhanced, 107.1 nTPM)
- DAPP1: (tissue enhanced, 36.1 nTPM)
- DCK: (tissue enhanced, 98.5 nTPM)
- DEF6: (tissue enhanced, 60.1 nTPM)
- DEFA1B: (group enriched, 1718.1 nTPM)
- DEFB103A: (tissue enhanced, 7.1 nTPM)
- DEFB4B: (group enriched, 3.2 nTPM)
- DENND1C: (tissue enhanced, 34.2 nTPM)
- DENND2D: (tissue enhanced, 87.8 nTPM)
- DEPDC1: (tissue enhanced, 7.5 nTPM)
- DEPDC1B: (tissue enhanced, 19.3 nTPM)
- DERL3: (tissue enhanced, 41.2 nTPM)
- DGKA: (tissue enhanced, 184.5 nTPM)
- DLGAP5: (group enriched, 39.1 nTPM)
- DLL1: (tissue enhanced, 42.7 nTPM)
- DMRT2: (group enriched, 17.8 nTPM)
- DNA2: (tissue enhanced, 7.6 nTPM)
- DNASE1L3: (group enriched, 247.9 nTPM)
- DNTT: (tissue enriched, 306.4 nTPM)
- DOCK10: (tissue enhanced, 35.0 nTPM)
- DOCK2: (group enriched, 46.8 nTPM)
- DOCK8: (tissue enhanced, 57.8 nTPM)
- DOK2: (tissue enhanced, 44.0 nTPM)
- DOK3: (group enriched, 83.8 nTPM)
- DPEP2: (tissue enhanced, 27.4 nTPM)
- DPPA4: (tissue enhanced, 11.6 nTPM)
- DRD5: (group enriched, 1.3 nTPM)
- DRP2: (tissue enhanced, 4.4 nTPM)
- DSC2: (tissue enhanced, 60.5 nTPM)
- DSCC1: (tissue enhanced, 9.2 nTPM)
- DTHD1: (tissue enhanced, 3.7 nTPM)
- DTL: (group enriched, 13.2 nTPM)
- DTX1: (tissue enhanced, 11.7 nTPM)
- E2F2: (group enriched, 14.7 nTPM)
- E2F5: (tissue enhanced, 27.7 nTPM)
- E2F7: (tissue enhanced, 7.7 nTPM)
- E2F8: (tissue enhanced, 11.0 nTPM)
- EAF2: (tissue enhanced, 50.0 nTPM)
- EDEM1: (tissue enhanced, 73.6 nTPM)
- ELL3: (tissue enhanced, 54.0 nTPM)
- ELOVL4: (tissue enhanced, 98.1 nTPM)
- EMID1: (tissue enhanced, 53.2 nTPM)
- EML6: (tissue enhanced, 8.9 nTPM)
- ENSG00000142539: (tissue enhanced, 1.4 nTPM)
- ENSG00000248235: (tissue enhanced, 2.5 nTPM)
- ENSG00000249240: (tissue enhanced, 5.5 nTPM)
- ENSG00000250264: (tissue enhanced, 6.1 nTPM)
- ENSG00000255641: (tissue enhanced, 4.4 nTPM)
- ENSG00000260861: (tissue enhanced, 2.4 nTPM)
- ENSG00000265118: (tissue enriched, 7.8 nTPM)
- ENSG00000267140: (tissue enhanced, 4.5 nTPM)
- ENSG00000269590: (tissue enhanced, 1.3 nTPM)
- ENSG00000269711: (group enriched, 11.9 nTPM)
- ENSG00000278263: (tissue enhanced, 53.9 nTPM)
- ENSG00000281179: (tissue enriched, 73.5 nTPM)
- ENSG00000284554: (tissue enriched, 2.7 nTPM)
- ENSG00000285283: (tissue enhanced, 5.2 nTPM)
- ENSG00000289491: (tissue enhanced, 1.4 nTPM)
- ENSG00000289692: (tissue enhanced, 16.3 nTPM)
- ENSG00000289723: (group enriched, 13.0 nTPM)
- ENSG00000289747: (tissue enhanced, 1.2 nTPM)
- ENSG00000289763: (tissue enhanced, 1.0 nTPM)
- ENSG00000289768: (tissue enhanced, 12.4 nTPM)
- EOMES: (group enriched, 14.0 nTPM)
- EPHX3 (epoxide hydrolase 3): (group enriched, 25.1 nTPM)
- ERAP2: (tissue enhanced, 46.5 nTPM)
- ERCC6L: (tissue enhanced, 3.3 nTPM)
- ERFL: (tissue enhanced, 2.9 nTPM)
- ESCO2: (tissue enhanced, 7.9 nTPM)
- ESPL1: (tissue enhanced, 9.9 nTPM)
- ETS1: (tissue enhanced, 253.0 nTPM)
- EVI2A: (group enriched, 97.8 nTPM)
- EVI2B: (tissue enhanced, 159.2 nTPM)
- EXO1: (tissue enhanced, 10.3 nTPM)
- EXOC3L1 (exocyst complex component 3 like 1): (tissue enriched, 43.9 nTPM)
- EZH2: (tissue enhanced, 34.1 nTPM)
- F2R (coagulation factor II thrombin receptor): (tissue enhanced, 65.4 nTPM)
- FAM110B: (tissue enhanced, 21.1 nTPM)
- FAM111B: (tissue enhanced, 16.7 nTPM)
- FAM163A: (tissue enhanced, 14.9 nTPM)
- FAM178B: (group enriched, 11.4 nTPM)
- FAM43A: (tissue enhanced, 47.6 nTPM)
- FAM9C: (tissue enriched, 35.9 nTPM)
- FANCB: (tissue enhanced, 1.7 nTPM)
- FANCD2: (tissue enhanced, 10.0 nTPM)
- FANCI (FA complementation group I): (tissue enhanced, 41.4 nTPM)
- FASLG: (tissue enhanced, 5.3 nTPM)
- FBXO5: (group enriched, 25.4 nTPM)
- FCAMR: (group enriched, 24.5 nTPM)
- FCAR (Fc alpha receptor): (tissue enhanced, 14.5 nTPM)
- FCER1G: (tissue enhanced, 448.7 nTPM)
- FCER2: (tissue enriched, 39.5 nTPM)
- FCGR2A: (tissue enhanced, 113.4 nTPM)
- FCGR3A: (tissue enhanced, 285.0 nTPM)
- FCGR3B: (tissue enhanced, 77.5 nTPM)
- FCHO1: (tissue enhanced, 14.9 nTPM)
- FCMR: (group enriched, 169.0 nTPM)
- FCN1: (group enriched, 45.0 nTPM)
- FCRL1: (group enriched, 25.5 nTPM)
- FCRL2 (Fc receptor like 2): (group enriched, 33.2 nTPM)
- FCRL3: (tissue enriched, 46.2 nTPM)
- FCRL4: (tissue enriched, 9.8 nTPM)
- FCRL5: (tissue enriched, 34.1 nTPM)
- FCRL6: (tissue enhanced, 12.0 nTPM)
- FCRLA: (tissue enriched, 92.1 nTPM)
- FCRLB: (tissue enhanced, 1.6 nTPM)
- FDCSP: (group enriched, 3043.3 nTPM)
- FEN1 (flap structure-specific endonuclease 1): (tissue enhanced, 42.9 nTPM)
- FERMT3: (tissue enhanced, 125.3 nTPM)
- FES: (tissue enhanced, 110.0 nTPM)
- FFAR2: (tissue enhanced, 21.0 nTPM)
- FFAR3: (tissue enhanced, 2.4 nTPM)
- FGD2: (tissue enhanced, 39.6 nTPM)
- FGD3: (tissue enhanced, 32.5 nTPM)
- FGL2: (tissue enhanced, 153.1 nTPM)
- FGR: (group enriched, 136.4 nTPM)
- FHOD1: (tissue enhanced, 93.9 nTPM)
- FLI1: (tissue enhanced, 65.9 nTPM)
- FLT3: (tissue enhanced, 6.1 nTPM)
- FMNL1: (tissue enhanced, 101.4 nTPM)
- FNBP1: (tissue enhanced, 101.9 nTPM)
- FOLR3: (group enriched, 30.7 nTPM)
- FOXM1: (tissue enhanced, 30.0 nTPM)
- FOXP3: (tissue enhanced, 6.6 nTPM)
- FPR1: (tissue enhanced, 175.1 nTPM)
- FPR2: (tissue enhanced, 52.9 nTPM)
- FRMD1: (tissue enhanced, 9.6 nTPM)
- FRZB: (group enriched, 83.8 nTPM)
- FUT7: (tissue enhanced, 9.2 nTPM)
- FYB1: (group enriched, 105.1 nTPM)
- GAB3: (tissue enhanced, 13.1 nTPM)
- GALNTL6 (polypeptide N-acetylgalactosaminyltransferase like 6): (tissue enhanced, 2.4 nTPM)
- GAPT: (group enriched, 28.2 nTPM)
- GBP1: (tissue enhanced, 67.5 nTPM)
- GBP5: (tissue enhanced, 40.5 nTPM)
- GCNT4: (tissue enhanced, 14.4 nTPM)
- GCSAM: (group enriched, 27.4 nTPM)
- GDPD2: (tissue enhanced, 58.9 nTPM)
- GDPD5: (tissue enhanced, 112.9 nTPM)
- GFI1: (group enriched, 44.1 nTPM)
- GIMAP1: (tissue enhanced, 23.3 nTPM)
- GIMAP1-GIMAP5: (tissue enhanced, 5.2 nTPM)
- GIMAP2: (tissue enhanced, 73.4 nTPM)
- GIMAP4: (tissue enhanced, 119.6 nTPM)
- GIMAP5: (tissue enhanced, 99.5 nTPM)
- GIMAP6: (tissue enhanced, 60.3 nTPM)
- GIMAP7: (tissue enhanced, 159.3 nTPM)
- GIMAP8: (tissue enhanced, 38.2 nTPM)
- GINS1: (tissue enhanced, 6.8 nTPM)
- GINS4: (tissue enhanced, 5.7 nTPM)
- GIPC2: (tissue enhanced, 26.3 nTPM)
- GLCCI1: (tissue enhanced, 31.4 nTPM)
- GLYATL1B: (group enriched, 2.6 nTPM)
- GMFG: (tissue enhanced, 428.5 nTPM)
- GMIP: (tissue enhanced, 52.0 nTPM)
- GNLY: (tissue enhanced, 81.2 nTPM)
- GP1BA: (tissue enhanced, 13.7 nTPM)
- GP5: (tissue enhanced, 1.0 nTPM)
- GP9: (tissue enhanced, 8.8 nTPM)
- GPC2: (tissue enhanced, 4.8 nTPM)
- GPR132 (G protein-coupled receptor 132): (tissue enhanced, 7.2 nTPM)
- GPR171: (tissue enhanced, 20.1 nTPM)
- GPR174: (tissue enriched, 15.7 nTPM)
- GPR18: (group enriched, 36.3 nTPM)
- GPR183 (G protein-coupled receptor 183): (tissue enhanced, 79.7 nTPM)
- GPR31: (tissue enhanced, 1.3 nTPM)
- GPR55: (tissue enhanced, 4.2 nTPM)
- GPR65: (tissue enhanced, 9.1 nTPM)
- GPR82: (group enriched, 6.5 nTPM)
- GPSM3: (group enriched, 234.9 nTPM)
- GRAP: (tissue enhanced, 50.1 nTPM)
- GRAP2: (tissue enriched, 171.9 nTPM)
- GRAPL: (tissue enhanced, 24.2 nTPM)
- GREP1: (group enriched, 2.4 nTPM)
- GSDMC: (tissue enhanced, 13.6 nTPM)
- GTSE1: (tissue enhanced, 18.2 nTPM)
- GZMA: (tissue enhanced, 63.9 nTPM)
- GZMB: (group enriched, 33.8 nTPM)
- GZMH: (tissue enhanced, 23.6 nTPM)
- GZMK: (tissue enriched, 93.3 nTPM)
- GZMM: (tissue enhanced, 21.9 nTPM)
- H1-5: (group enriched, 1.9 nTPM)
- H2BC10: (group enriched, 2.0 nTPM)
- H2BC12L (H2B clustered histone 12 like): (tissue enhanced, 1.4 nTPM)
- H2BC14: (tissue enhanced, 2.9 nTPM)
- H2BC17: (tissue enhanced, 2.4 nTPM)
- H2BC3: (tissue enhanced, 1.0 nTPM)
- H2BC9: (tissue enhanced, 10.7 nTPM)
- H3C12: (tissue enhanced, 1.0 nTPM)
- H3C2: (group enriched, 1.6 nTPM)
- H3C3: (tissue enhanced, 1.0 nTPM)
- H3C8: (tissue enhanced, 2.0 nTPM)
- H4C1: (tissue enhanced, 3.2 nTPM)
- H4C2: (tissue enhanced, 2.2 nTPM)
- H4C3: (tissue enhanced, 3.4 nTPM)
- H4C4: (tissue enhanced, 1.9 nTPM)
- H4C8: (tissue enhanced, 2.0 nTPM)
- H4C9: (tissue enhanced, 3.9 nTPM)
- HASPIN: (tissue enhanced, 5.0 nTPM)
- HBA2: (group enriched, 9277.3 nTPM)
- HCAR3 (hydroxycarboxylic acid receptor 3): (tissue enhanced, 19.2 nTPM)
- HCK: (tissue enhanced, 106.7 nTPM)
- HCLS1: (tissue enhanced, 290.6 nTPM)
- HCST: (tissue enhanced, 112.5 nTPM)
- HELLS: (tissue enhanced, 10.5 nTPM)
- HEPHL1: (group enriched, 8.9 nTPM)
- HIVEP3: (tissue enhanced, 6.2 nTPM)
- HJURP: (tissue enhanced, 28.3 nTPM)
- HK3: (group enriched, 72.9 nTPM)
- HLA-B (major histocompatibility complex, class I, B): (tissue enhanced, 2350.0 nTPM)
- HLA-C (major histocompatibility complex, class I, C): (tissue enhanced, 1377.9 nTPM)
- HLA-DMA: (tissue enhanced, 119.3 nTPM)
- HLA-DMB: (tissue enhanced, 100.7 nTPM)
